GO term: negative regulation of smooth muscle cell migration
Species: Canis lupus familiaris
Database: Gene Ontology annotations
Description: Any process that stops, prevents, or reduces the frequency, rate or extent of smooth muscle cell migration.
Identifier: GO:0014912
Parent terms: is a regulation of smooth muscle cell migration; is a negative regulation of cell migration
Regulates: negatively regulates smooth muscle cell migration
Child terms with annotated genes: negative regulation of smooth muscle cell chemotaxis (1); negative regulation of vascular associated smooth muscle cell migration (1)
Aspect: biological process
Evidence codes: IEA electronic annotation

Genes annotated directly (3):
- BMPR1A (bone morphogenetic protein receptor type 1A): involved in, IEA
- SERPINE1 (serpin family E member 1): involved in, IEA
- IGFBP3 (insulin like growth factor binding protein 3): involved in, IEA

Further genes annotated to more specific terms (2):
MYOCD, AIF1
